Relations of Homo sapiens CYP27C1 in curated interaction databases, through Pathway Commons

CYP27C1 interacts with ADAM32 (IntAct/BioGRID) [PMID 28514442]; BRD7 (BioGRID) [PMID 30940648]; MTNR1A (IntAct/BioGRID) [PMID 26514267]; RAMP2 (BioGRID) [PMID 33961781].